microRNA set: NES
Species: Homo sapiens
Database: miEAA, NPInter mature

microRNAs (9):
- hsa-miR-3142
- hsa-miR-3144-3p
- hsa-miR-3179
- hsa-miR-3202
- hsa-miR-449b-3p
- hsa-miR-635
- hsa-miR-638
- hsa-miR-658
- hsa-miR-762
